Set: dna polymerase processivity factor complex
Species: Homo sapiens
Database: Harmonizome dataset COMPARTMENTS Text-mining Protein Localization Evidence Scores
Description: A protein complex which is capable of increasing the processivity of nucleotide polymerization by DNA polymerase as a part of DNA replication. (Gene Ontology, GO_0044796)
Set type: cellular component
Association: protein-cellular component associations from automated text-mining of biomedical literature
Measurement: association by text-mining

Genes (37):
PCNA, RFC1, RFC3, RFC5, RFC4, RFC2, POLD4, XPA, CDKN1A, FEN1, SERPINB8, ERCC5, DMC1, CCN4, ATP1A1, SFPQ, ATAD5, DTL, DNTT, CDK2, VSX2, SKI, MSH3, LIG1, RAD17,
ERCC2, WASL, ERCC4, CDK7, CCND1, ERCC1, UNG, TP53, RNASE3, CDT1, AICDA, MAPK1
